Gene list: breast cancer, dataset: 4ge6y
Species: Homo sapiens
Database: Enrichr library Enrichr Users Contributed Lists 2020
Set type: gene lists contributed by users
Resource: https://maayanlab.cloud/Enrichr

Genes (38):
SWI5, DBT, IFT56, CEPT1, KCTD2, NAP1L3, RASGRP4, IL6R, RNF220, UBXN4, PSME4, SIRAL1, MDGA2, PUM1, DAP, MYLK, MARVELD3, CCDC125, ADD3, NKAIN4, UCK1, DAPK1, SPATS2L, RBP3, SOCS6,
SCGB2A1, STAT2, RP9, KIF5B, KCNT2, TNFRSF9, SCGB2A2, HPS3, PPP2CA, CCDC85C, SPATA2L, MAF, IGF2BP1
